Disease: Histiocytoma, Angiomatoid Fibrous
Species: Homo sapiens
Database: DisGeNET, all sources
UMLS: C1266127
Class: Neoplastic Process

Score 0.3 or more (1):
CREB1

Score 0.1 to 0.3 (2):
ATF1, EWSR1

Score below 0.1, mostly text-mined (25):
- FUS (FUS DNA/RNA binding protein)
- DES (desmin)
- ALK (ALK receptor tyrosine kinase)
- CREM (cAMP responsive element modulator)
- ETFA (electron transfer flavoprotein subunit alpha)
- GDNF (glial cell derived neurotrophic factor)
- IL6 (interleukin 6)
- MITF (melanocyte inducing transcription factor)
- MUC1 (mucin 1, cell surface associated)
- ACVRL1 (activin A receptor like type 1)
- TNFRSF8 (TNF receptor superfamily member 8)
- DDIT3 (DNA damage inducible transcript 3)
- ERG (ETS transcription factor ERG)
- ETV6 (ETS variant transcription factor 6)
- MET (MET proto-oncogene, receptor tyrosine kinase)
- CD99 (CD99 molecule (Xg blood group))
- MUC4 (mucin 4, cell surface associated)
- NAB2 (NGFI-A binding protein 2)
- NTRK3 (neurotrophic receptor tyrosine kinase 3)
- SLPI (secretory leukocyte peptidase inhibitor)
- SMARCA1 (SNF2 related chromatin remodeling ATPase 1)
- SOX9 (SRY-box transcription factor 9)
- STAT6 (signal transducer and activator of transcription 6)
- TFE3 (transcription factor binding to IGHM enhancer 3)
- TLE1 (TLE family member 1, transcriptional corepressor)
